Organism: Homo sapiens
Source: Gene Ontology annotations
Aspect: molecular function
Evidence codes: IBA biological aspect of ancestor; IDA direct assay; IEA electronic annotation; TAS traceable author statement

Genes annotated directly (1):
- GART (phosphoribosylglycinamide formyltransferase, phosphoribosylglycinamide synthetase, phosphoribosylaminoimidazole synthetase): enables, IDA PMID:2183217; TAS; IEA; IBA

GO term: phosphoribosylformylglycinamidine cyclo-ligase activity
Catalysis of the reaction: 2-(formamido)-N(1)-(5-phospho-D-ribosyl)acetamidine + ATP = 5-amino-1-(5-phospho-D-ribosyl)imidazole + ADP + 2 H+ + phosphate.
Identifier: GO:0004641
Parent terms: is a cyclo-ligase activity
